# NARINGIN

Organism: Homo sapiens
Source: DGIdb

Targets (4):
- EHMT2 (euchromatic histone lysine methyltransferase 2): DTC
- SLCO1A2 (solute carrier organic anion transporter family member 1A2): inhibitor; GuideToPharmacology
- HPSE (heparanase): DTC
- UBE2N (ubiquitin conjugating enzyme E2 N): DTC
